Organism: Mus musculus
Source: Gene Ontology annotations
Aspect: biological process
Evidence codes: IBA biological aspect of ancestor; ISO sequence orthology; ISS sequence or structural similarity

Genes annotated directly (2):
- Dkc1 (dyskeratosis congenita 1, dyskerin): involved in, IBA
- Parn (poly(A)-specific ribonuclease (deadenylation nuclease)): involved in, ISS; ISO

GO term: box H/ACA sno(s)RNA 3'-end processing
Any process involved in forming the mature 3' end of a box H/ACA RNA molecule.
Identifier: GO:0000495
Synonyms: box H/ACA RNA 3' end processing
Parent terms: is a sno(s)RNA 3'-end processing; is a box H/ACA sno(s)RNA processing
